Compound: warfarin
Species: Homo sapiens
Database: DSigDB
Evidence: approved drug, ChEMBL activity

Targets (1):
- TP53 (tumor protein p53): Potency 39810.7 nM
